Relations of Homo sapiens IL18RAP in curated interaction databases, through Pathway Commons

IL18RAP interacts with APBB1 (IntAct) [PMID 24284412]; APP (BioGRID) [PMID 21244100, 21832049]; CD48 (HPRD) [PMID 15760905]; IL18 (DIP/HPRD) [PMID 9325300, 9792649]; PIGA (IntAct/BioGRID) [PMID 28514442, 33961781]; PIGH (IntAct/BioGRID) [PMID 28514442, 33961781]; TRIM54 (IntAct/BioGRID) [PMID 31391242]; WFS1 (IntAct) [PMID 32814053].